# Brain Neoplasms

Organism: Homo sapiens
Source: Harmonizome dataset CTD Gene-Disease Associations
Set type: disease
Association: gene-disease associations by manual literature curation
Measurement: association by literature curation

Genes (361):
IL2, DLL1, SPP1, PON1, RELA, SIRT1, CYP2C9, DTX2, TP53, CCND1, VEGFA, DAPK1, NRARP, MGMT, PTCH1, HES5, ALK, SOD2, TGM2, SMO, CDKN2A, CDK4, PCNA, EML4, CDKN1A,
BCL2, BAX, CASP3, GSTM1, JUN, BCL2L1, MYC, TNF, GSTT1, GSTP1, AKT1, VCAM1, F3, HMOX1, ABCC1, CD44, PARP1, CASP8, TNFSF10, GADD45A, FOS, IL6, H2AX, TOP2A, ERBB2,
MDM2, NFKBIA, TNFRSF10B, CDKN1B, ABCB1, CCL2, CCNB1, RB1, BAK1, FAS, FASLG, CASP9, HSPB1, CAT, CCNE1, MT2A, THBS1, CYCS, SERPINB2, NQO1, GCLC, TNC, GDF15, BAD, CYP1A2,
MCL1, CXCL2, BTG2, DUSP1, PTGS2, ICAM1, SDC1, HSPA1A, PRC1, SPARC, BID, TYMS, ABCC2, MT1A, OGG1, CDK2, S100A8, ATF3, BBC3, NFKB1, CCNG1, NGF, BIRC2, CFLAR, IL1A,
CDK1, XDH, MPO, VDR, NR1I2, CEBPB, XIAP, CYP2E1, BIRC5, ODC1, LCN2, EGFR, MMP3, MAPK1, INA, CTSL, MAPK8, COL1A1, VCAN, SLC3A2, TGFB1, IGFBP3, FN1, SERPINE1, CYP3A4,
STAT3, NOS2, TFAP2A, IL1B, GPX1, CXCL8, COL4A1, IGF1, IER3, KRT8, GSK3B, SRGN, CTNNB1, CCND3, DDIT3, MAPK3, FGF2, PPP1R15A, EDNRB, TIMP1, NFE2L2, CASP7, CXCL5, XRCC3, S100A4,
ALB, CHEK1, IFNG, CD14, PMAIP1, UBE2C, TNFSF9, AURKA, RPS6KB1, EGF, TFPI2, CCNA2, PRKCD, TAGLN, SLPI, FKBP5, EPHX1, ABCC4, F2, FDFT1, NR4A1, S100A9, UGT1A1, CCN4, BIRC3,
PPARD, CYP1A1, DHRS3, TYMP, TNFAIP3, CDC25C, MAP2K1, STMN1, APAF1, CCN2, APEX1, CD36, RAC1, PTEN, PLAT, CD274, PKP2, NME1, TLR4, RSRP1, SLC7A11, BCL2L11, STAT1, GJA1, CYP3A5,
VIM, AKT2, DNMT1, IL4, ABCC5, CD55, ERBB3, HRAS, EP300, COL3A1, CHEK2, GPX3, INSIG1, BRCA1, ALDH1A1, GSR, FSHR, EIF4EBP1, FOXF2, DCT, ABCG2, CRYAB, CYP1B1, RPS27L, AKR1B1,
ARL6IP5, TRIB3, SPON1, CTSB, SP1, ATF4, C3, MAPK9, IGF1R, BTG1, TIMP2, PRL, GSTA2, AKR1C3, IGFBP7, ANKRD1, FOSL1, SOD1, GCLM, GRB10, TRAF2, GOLGA8B, HIF1A, COL1A2, NOX4,
AKR1C1, EGR1, DPYD, IL10, CASP1, IL12B, TUBB, MAPK14, PLAU, MAP1LC3B, SFRP2, TRAF1, INHBA, S100P, MAP2K4, BMP4, NFAT5, MTOR, AXL, IL1R1, DHFR, LDLR, MAP2K3, CCL5, FMOD,
GADD45G, TNFRSF1A, PRNP, ATP7A, CREBBP, ATF5, CD58, CASP2, HBEGF, CEACAM1, SLC2A1, MKI67, MMP9, CXCL1, CCAR1, MMP1, BNIP3, LDHA, MMP2, DUSP4, CASP6, RAD51, AKAP12, G6PD, ABCC3,
EPO, SLC29A1, LBP, ID3, CYBB, RGS4, VWF, IRS1, RRM2, CCN1, ANXA4, TXNIP, SRXN1, MAP3K1, HERPUD1, APC, XRCC1, FYN, IL1RN, KCTD12, TH, MAOA, CD151, SOCS3, BCL2A1,
POR, CXCL10, NUPR1, THBD, GSTT2, IKBKB, SAT1, PCOLCE, PHGDH, IL12A, E2F1, NBL1, MARCKS, NFATC3, NCF2, PTGS1, MSH2, MAP2K6, ALDH3A1, DCN, ID2, FCGR2A, UGT1A6, BUB1B, MPG,
PPIB, VLDLR, CCNG2, TNFRSF10A, CDKN3, HSF1, CSF2, DIABLO, EDN1, COL4A2, RFC5

Link: http://ctdbase.org/detail.go?type=disease&acc=MESH:D001932
